Organism: Gallus gallus
Source: Gene Ontology annotations
Aspect: biological process
Evidence codes: IEA electronic annotation

Genes annotated directly (2):
- DGKQ (diacylglycerol kinase theta): involved in, IEA
- H6PD (hexose-6-phosphate dehydrogenase (glucose 1-dehydrogenase)): involved in, IEA

Further genes annotated to more specific terms (4):
BMP2, DKK3, REST, BMP5

GO term: regulation of cortisol biosynthetic process
Any process that modulates the frequency, rate or extent of cortisol biosynthetic process.
Identifier: GO:2000064
Synonyms: regulation of cortisol biosynthesis; regulation of cortisol formation; regulation of cortisol synthesis
Parent terms: is a regulation of ketone biosynthetic process; is a regulation of glucocorticoid biosynthetic process; is a regulation of alcohol biosynthetic process
Regulates: regulates cortisol biosynthetic process
Child terms with annotated genes: negative regulation of cortisol biosynthetic process (4)
